Gene set: gastrointestinal infarctions
Species: Homo sapiens
Database: Harmonizome dataset HPO Gene-Disease Associations
Link: http://compbio.charite.de/hpoweb/showterm?id=HP:0005244
Set type: phenotype
Association: gene-phenotype associations by mapping disease genes to disease phenotypes
Measurement: association by data aggregation

Genes (9):
COL3A1, F5, HLA-B, IL12B, JAK2, MEFV, MLX, PTPN22, STK11
